CRYZ (Homo sapiens): relations recorded in curated interaction databases

CRYZ interacts with ACAT1 (BioGRID) [PMID 32877691]; ACOT1 (BioGRID) [PMID 32877691]; ACOT13 (BioGRID) [PMID 31536960]; ACOT2 (BioGRID) [PMID 32877691]; AFG3L2 (BioGRID) [PMID 32877691]; AK1 (BioGRID) [PMID 35831314]; AK2 (BioGRID) [PMID 31536960]; AKR1C2 (BioGRID) [PMID 35831314]; ALDH4A1 (BioGRID) [PMID 31536960]; ALDOA (BioGRID) [PMID 31536960]; ALDOC (BioGRID) [PMID 31536960]; ANXA1 (BioGRID) [PMID 35831314]; ASPM (IntAct/BioGRID) [PMID 26496610]; ATP5IF1 (BioGRID) [PMID 32877691]; ATP5PB (BioGRID) [PMID 32877691]; ATP5PF (BioGRID) [PMID 32877691]; ATPAF1 (BioGRID) [PMID 32877691]; BASP1 (BioGRID) [PMID 22863883]; BCS1L (BioGRID) [PMID 32877691]; CAB39 (BioGRID) [PMID 26344197]; CBX5 (IntAct) [PMID 21888893]; CLIC4 (BioGRID) [PMID 31536960]; CRYAA (HPRD) [PMID 11672428]; CSNK2A2 (IntAct/BioGRID) [PMID 26496610]; DAP3 (BioGRID) [PMID 32877691].
CRYZ interacts with DCTD (BioGRID) [PMID 35831314]; DCXR (BioGRID) [PMID 26344197]; DLAT (BioGRID) [PMID 32877691]; DLST (BioGRID) [PMID 32877691]; DNAJA2 (BioGRID) [PMID 32877691]; ECHS1 (BioGRID) [PMID 32877691]; ELAC2 (BioGRID) [PMID 32877691]; ETFA (BioGRID) [PMID 31536960, 32877691]; ETFB (BioGRID) [PMID 31536960, 32877691]; FKBP2 (BioGRID) [PMID 26344197]; FSCN1 (BioGRID) [PMID 26344197]; FXN (BioGRID) [PMID 31536960]; GAPDH (BioGRID) [PMID 22863883]; GLRX5 (BioGRID) [PMID 31536960]; GLS (BioGRID) [PMID 32877691]; GM2A (BioGRID) [PMID 31536960]; GSTP1 (BioGRID) [PMID 31536960]; HINT2 (BioGRID) [PMID 32877691]; HNF4A (BIND) [PMID 14988562]; HSPA8 (BioGRID) [PMID 32687490]; IARS2 (BioGRID) [PMID 32877691]; IGF2BP3 (BioGRID) [PMID 22863883]; IKBKE (IntAct) [PMID 17353931]; KDR (IntAct/BioGRID) [PMID 35384245]; KGD4 (BioGRID) [PMID 32877691].
CRYZ interacts with KIF14 (BioGRID) [PMID 31586073]; KRT17 (BioGRID) [PMID 22863883]; LACTB2 (BioGRID) [PMID 31536960]; LAP3 (BioGRID) [PMID 31536960]; LARS2 (BioGRID) [PMID 32877691]; LETM1 (BioGRID) [PMID 32877691]; LGALS3 (BioGRID) [PMID 26344197]; LRPPRC (BioGRID) [PMID 32877691]; MCC (IntAct) [PMID 17353931]; METTL17 (BioGRID) [PMID 32877691]; MMAB (BioGRID) [PMID 32877691]; MMUT (BioGRID) [PMID 33961781]; MPST (BioGRID) [PMID 31536960]; MRPL43 (BioGRID) [PMID 32877691]; MRPS10 (BioGRID) [PMID 32877691]; MRPS14 (BioGRID) [PMID 32877691]; MRPS16 (BioGRID) [PMID 32877691]; MRPS17 (BioGRID) [PMID 32877691]; MRPS18B (BioGRID) [PMID 32877691]; MRPS2 (BioGRID) [PMID 32877691]; MRPS22 (BioGRID) [PMID 32877691]; MRPS23 (BioGRID) [PMID 32877691]; MRPS24 (BioGRID) [PMID 32877691]; MRPS25 (BioGRID) [PMID 32877691]; MRPS26 (BioGRID) [PMID 32877691].
CRYZ interacts with MRPS27 (BioGRID) [PMID 32877691]; MRPS28 (BioGRID) [PMID 32877691]; MRPS31 (BioGRID) [PMID 32877691]; MRPS33 (BioGRID) [PMID 32877691]; MRPS34 (BioGRID) [PMID 32877691]; MRPS35 (BioGRID) [PMID 32877691]; MRPS5 (BioGRID) [PMID 32877691]; MRPS6 (BioGRID) [PMID 32877691]; MRPS7 (BioGRID) [PMID 32877691]; MRPS9 (BioGRID) [PMID 32877691]; MT1X (BioGRID) [PMID 35831314]; MTG2 (BioGRID) [PMID 32877691, 33961781]; MTIF2 (BioGRID) [PMID 32877691]; MTIF3 (BioGRID) [PMID 32877691]; MTNAP1 (BioGRID) [PMID 32877691]; MTPN (BioGRID) [PMID 31536960]; MTRF1L (BioGRID) [PMID 32877691]; NDUFA12 (BioGRID) [PMID 32877691]; NDUFA5 (BioGRID) [PMID 32877691]; NDUFA6 (BioGRID) [PMID 32877691]; NDUFA9 (BioGRID) [PMID 32877691]; NDUFAF4 (BioGRID) [PMID 32877691]; NDUFS1 (BioGRID) [PMID 32877691]; NDUFS2 (BioGRID) [PMID 32877691]; NDUFS3 (BioGRID) [PMID 32877691].
CRYZ interacts with NDUFS4 (BioGRID) [PMID 32877691]; NDUFS6 (BioGRID) [PMID 32877691]; NDUFS7 (BioGRID) [PMID 32877691]; NDUFS8 (BioGRID) [PMID 32877691]; NDUFV1 (BioGRID) [PMID 32877691]; NDUFV2 (BioGRID) [PMID 32877691]; NDUFV3 (BioGRID) [PMID 32877691]; NEFL (BioGRID) [PMID 32877691]; NFS1 (BioGRID) [PMID 32877691]; NIT2 (BioGRID) [PMID 35831314]; NME4 (BioGRID) [PMID 32877691]; NNMT (BioGRID) [PMID 26344197]; NQO1 (BioGRID) [PMID 35831314]; NUDT19 (BioGRID) [PMID 32877691, 35831314]; OGDH (BioGRID) [PMID 32877691]; PARK7 (BioGRID) [PMID 31536960]; PCNT (BioGRID) [PMID 32877691]; PDHA1 (BioGRID) [PMID 32877691]; PDPR (BioGRID) [PMID 32877691]; PFKP (BioGRID) [PMID 22863883]; PIR (BioGRID) [PMID 35831314]; PMPCA (BioGRID) [PMID 31536960]; PPIF (BioGRID) [PMID 32877691]; PRDX2 (BioGRID) [PMID 31536960]; PRDX6 (BioGRID) [PMID 31536960].
CRYZ interacts with PREPL (BioGRID) [PMID 33961781]; PTCD3 (BioGRID) [PMID 32877691]; PTGR1 (BioGRID) [PMID 35831314]; PYCR1 (BioGRID) [PMID 32877691]; PYCR2 (BioGRID) [PMID 32877691]; RAF1 (BioGRID) [PMID 36244648]; RPL4 (IntAct/BioGRID) [PMID 30021884]; SELENBP1 (BioGRID) [PMID 35831314]; SHMT2 (BioGRID) [PMID 32877691]; SMAP2 (BioGRID) [PMID 26344197]; SOD1 (IntAct/BioGRID) [PMID 29128334]; SPR (BioGRID) [PMID 31536960]; SPTAN1 (BioGRID) [PMID 22863883]; SUGT1 (BioGRID) [PMID 32877691]; TACO1 (BioGRID) [PMID 32877691]; TAGLN (IntAct) [PMID 32774160]; TBCA (BioGRID) [PMID 31536960]; TIMM44 (BioGRID) [PMID 32877691]; TKFC (BioGRID) [PMID 35831314]; TRIM67 (BioGRID) [PMID 36215168]; TRIP13 (IntAct/BioGRID) [PMID 28514442, 33961781]; TUBA4A (BioGRID) [PMID 22863883]; TUBB (BioGRID) [PMID 22863883]; TUFM (BioGRID) [PMID 32877691]; TXNRD1 (BioGRID) [PMID 22863883].
CRYZ interacts with USP47 (BioGRID) [PMID 32877691]; VARS2 (BioGRID) [PMID 32877691]; YKT6 (BioGRID) [PMID 26344197]; ZNF526 (IntAct/BioGRID) [PMID 26496610]; ZRANB1 (BioGRID) [PMID 35944360].